Organism: Sus scrofa
Source: Gene Ontology annotations
Aspect: biological process
Evidence codes: IEA electronic annotation

Genes annotated directly (1):
- DNMT1 (DNA methyltransferase 1): involved in, IEA

GO term: negative regulation of vascular associated smooth muscle cell apoptotic process
Any process that stops, prevents or reduces the frequency, rate or extent of vascular associated smooth muscle cell apoptotic process.
Identifier: GO:1905460
Synonyms: down regulation of vascular associated smooth muscle cell apoptotic process; down regulation of vascular smooth muscle cell apoptotic process; down regulation of VSMC apoptotic process; down-regulation of vascular associated smooth muscle cell apoptotic process; down-regulation of vascular smooth muscle cell apoptotic process; down-regulation of VSMC apoptotic process
Parent terms: is a negative regulation of smooth muscle cell apoptotic process; is a regulation of vascular associated smooth muscle cell apoptotic process
Regulates: negatively regulates vascular associated smooth muscle cell apoptotic process
